Organism: Homo sapiens
Source: Enrichr library GO Biological Process 2026
Set type: genes annotated to a Gene Ontology biological process
Resource: http://www.geneontology.org/

Genes (26):
AGL, AKR1E2, EPM2A, G6PC1, GAA, GBE1, GSK3B, GYG1, GYG2, GYS1, GYS2, NHLRC1, NR1D1, PER2, PGM1, PHKA1, PHKB, PHKG1, PHKG2, PPP1R3C, PRKAG2, PYGB, PYGL, PYGM, STBD1,
UGP2

Gene list: Glycogen Metabolic Process (GO:0005977)
